Compound: AURIN
Species: Homo sapiens
Database: Probes & Drugs

Targets (11):
- ALOX15 (arachidonate 15-lipoxygenase): biochemical pActivity 4.5
- MITF (melanocyte inducing transcription factor): cellular pActivity 4.77
- PAX8 (paired box 8): cellular pActivity 5.05
- HPGD (15-hydroxyprostaglandin dehydrogenase): biochemical pActivity 4.85
- NFKB1 (nuclear factor kappa B subunit 1): biochemical pActivity 4.3
- CYP3A4 (cytochrome P450 family 3 subfamily A member 4): biochemical pActivity 4.7
- SLCO1B3 (solute carrier organic anion transporter family member 1B3): cellular pActivity 5.44
- RORC (RAR related orphan receptor C): biochemical pActivity 4.47
- MAPT (microtubule associated protein tau): biochemical pActivity 5.1
- KDM4E (lysine demethylase 4E): biochemical pActivity 4.4
- SLCO1B1 (solute carrier organic anion transporter family member 1B1): cellular pActivity 5.71
